Relations of Homo sapiens TMEM141 in MSigDB transcription factor motif sets, through Pathway Commons

TMEM141 has its expression controlled by LEF1; SP1.